Disease: Patellar clonus
Species: Homo sapiens
Database: DisGeNET, all sources
UMLS: C0520823
Class: Finding

Score 0.1 to 0.3 (6):
KIF5A, RTN2, SPART, GBA2, SPG11, SLC52A3
